Organism: Mus musculus
Source: Mouse Genome Informatics, Mammalian Phenotype annotations of single-gene genotypes

Genes whose perturbation gives this phenotype (240):
- Supv3l1: Supv3l1<tm1Jkl>/Supv3l1<+> PMID:17961633
- Flnb: Flnb<Gt(XD076)Byg>/Flnb<Gt(XD076)Byg> PMID:17606870
- Mcph1: Mcph1<Gt(RRO608)Byg>/Mcph1<Gt(RRO608)Byg> PMID:20169082
- Gdf3: Gdf3<Gt(AD0857)Wtsi>/Gdf3<Gt(AD0857)Wtsi> PMID:17936261; Gdf3<tm1Zuk>/Gdf3<tm1Zuk> PMID:19008465
- Ash1l: Ash1l<Gt(AL0395)Wtsi>/Ash1l<Gt(AL0395)Wtsi> PMID:26333994
- Atf5: Atf5<tm1(KOMP)Vlcg>/Atf5<tm1(KOMP)Vlcg> PMID:24120133
- Glg1: Glg1<Gt(KST005)Byg>/Glg1<Gt(KST005)Byg> PMID:20023171
- Tnfaip8l2: Tnfaip8l2<tm1Yhcn>/Tnfaip8l2<tm1Yhcn> PMID:18455983
- Zmpste24: Zmpste24<tm1Sgy>/Zmpste24<tm1Sgy> PMID:20421363
- Col4a3: Col4a3<tm1Dec>/Col4a3<tm1Dec> PMID:20197625
- Egln3 (egl-9 family hypoxia-inducible factor 3): Egln3<tm1Pjr>/Egln3<tm1Pjr> PMID:18332118
- Apaf1: Apaf1<fog>/Apaf1<fog> PMID:9216040
- Ndrg2: Ndrg2<tm1Kmori>/Ndrg2<tm1Kmori> PMID:24569712; Ndrg2<tm1Kmori>/Ndrg2<+> PMID:24569712
- Mcidas: Mcidas<em1Sroy>/Mcidas<em1Sroy> PMID:30877126
- Kcmf1: Kcmf1<Gt(XE080)Byg>/Kcmf1<Gt(XE080)Byg> PMID:20473331
- Cftr: Cftr<em3Cwr>/Cftr<em3Cwr> PMID:29924856
- Tnnt2: Tnnt2<tm2.1Feah>/Tnnt2<+> PMID:27936050
- Sav1: Sav1<tm1Dlim>/Sav1<tm1Dlim> PMID:18369314
- Edn2: Edn2<tm1Ywa>/Edn2<tm1Ywa> PMID:24763822
- eob: eob/eob PMID:3149245
- Smpd3: Smpd3<fro>/Smpd3<fro> PMID:6801109
- Mitf: Mitf<Mi>/Mitf<Mi> PMID:4392283
- Spns2: Spns2<tm1Tni>/Spns2<tm1Tni> PMID:22723910
- Hs6st1: Hs6st1<tm1.1Wvc>/Hs6st1<tm1.1Wvc> PMID:18196599
- Cby1: Cby1<tm1Ktkm>/Cby1<tm1Ktkm> PMID:19364920
- Baiap2: Baiap2<Gt(XG757)Byg>/Baiap2<Gt(XG757)Byg> PMID:19193906
- Nono: Nono<Gt(YHA266)Byg>/Y PMID:31634484
- Myo10: Myo10<m1J>/Myo10<m1J> PMID:29229982; Myo10<tm1a(KOMP)Wtsi>/Myo10<tm1a(KOMP)Wtsi> PMID:29229982; Myo10<tm1d(KOMP)Wtsi>/Myo10<tm1d(KOMP)Wtsi> PMID:29229982
- Gimap5: Gimap5<tm1Wlr>/Gimap5<tm1Wlr> PMID:18796632
- Ddr2: Ddr2<slie>/Ddr2<slie> PMID:18483174
- Elp1: Elp1<tm1.2Id>/Elp1<tm1.2Id> PMID:22922231; Elp1<tm1.1Id>/Elp1<tm1.2Id> PMID:22922231
- Adam17 (a disintegrin and metallopeptidase domain 17): Adam17<m1Btlr>/Adam17<m1Btlr> PMID:21041656
- Kitl (kit ligand): Kitl<Sl-36R>/Kitl<Sl-36R> PMID:12242245; Kitl<Sl-39R>/Kitl<Sl-39R> PMID:12242245
- Col5a2: Col5a2<tm1Rmz>/Col5a2<tm1Rmz> PMID:7704020
- bh: bh/bh
- Id2: Id2<tm1Mais>/Id2<tm1Mais> PMID:19217292
- Serpina10 (serine (or cysteine) peptidase inhibitor, clade A (alpha-1 antiproteinase, antitrypsin), member 10): Serpina10<tm1Gjb>/Serpina10<tm1Gjb> PMID:18344422
- Ptpn11 (protein tyrosine phosphatase, non-receptor type 11): Ptpn11<tm7Bgn>/Ptpn11<tm7Bgn> PMID:19251646
- Dcun1d1: Dcun1d1<Gt(RRR261)Byg>/Dcun1d1<Gt(RRR261)Byg> PMID:30653527
- Srebf1: Srebf1<tm1Jdh>/Srebf1<tm1Jdh> PMID:9329978
- Ifih1: Ifih1<Rgsc422>/Ifih1<Rgsc422> PMID:24530055; Ifih1<Rgsc422>/Ifih1<+> PMID:24530055
- Eif3c: Eif3c<Xs>/Eif3c<+>
- Crim1: Crim1<Gt(KST264)Byg>/Crim1<Gt(KST264)Byg> PMID:17460146
- Rem2: Rem2<tm1a(EUCOMM)Hmgu>/Rem2<tm1a(EUCOMM)Hmgu> PMID:29809135
- Ace: Ace<tm7Keb>/Ace<tm7Keb> PMID:15331425
- Hdac2: Hdac2<Gt(W035F03)Joe>/Hdac2<Gt(W035F03)Joe> PMID:17909008
- Hyal2: Hyal2<tm1.1Bfla>/Hyal2<tm1.1Bfla> PMID:18772348
- Alkbh1: Alkbh1<tm1Klng>/Alkbh1<tm1Klng> PMID:21072209; Alkbh1<tm1Klng>/Alkbh1<+> PMID:21072209
- Snx10: Snx10<em1Ael>/Snx10<em1Ael> PMID:32278070; Snx10<em2Ael>/Snx10<em2Ael> PMID:32278070
- sps (spontaneous seizure): sps/sps
- Srrm4: Srrm4<tm1b(EUCOMM)Wtsi>/Srrm4<tm1b(EUCOMM)Wtsi> PMID:25838543
- Nos3: Nos3<tm1Plh>/Nos3<tm1Plh> PMID:16024729
- Dact1: Dact1<tm1.1Bnrc>/Dact1<tm1.1Bnrc> PMID:19701191; Dact1<tm1Yegc>/Dact1<tm1Yegc> PMID:20145239
- Rigi: Rigi<tm1Aki>/Rigi<tm1Aki> PMID:16625202
- Hw: Hw/Hw<+>
- Abcc9: Abcc9<em1Nich>/Abcc9<+> PMID:30089727; Abcc9<em1Nich>/Abcc9<em1Nich> PMID:30089727
- Nr3c1: Nr3c1<tm1Gsc>/Nr3c1<tm1Gsc> PMID:10357937
- Lpin1: Lpin1<fld>/Lpin1<fld> PMID:2722772
- Ebp: Ebp<Td-ho>/Ebp<+> PMID:9250864
- Tyr: Tyr<c-2MLPm>/Tyr<c-2MLPm>
- Brca1: Brca1<tm5.1Cxd>/Brca1<tm5.1Cxd> PMID:19996295
- Slc33a1: Slc33a1<tm1.1Lpu>/Slc33a1<+> PMID:24828632
- Ache: Ache<tm1.1Hssh>/Ache<tm1.1Hssh> PMID:17038428
- Pgap1 (post-GPI attachment to proteins 1): Pgap1<oto>/Pgap1<oto> PMID:19593386
- Ndn: Ndn<tm1Stw>/Ndn<+> PMID:10508517
- Mettl23: Mettl23<em1Ogu>/Mettl23<em1Ogu> PMID:28930672
- Camk2a: Camk2a<tm1.1Oyam>/Camk2a<tm1.1Oyam> PMID:19515929; Camk2a<tm1.1Oyam>/Camk2a<+> PMID:19515929
- Wdr11: Wdr11<Gt(Ayu21-KBW205)Imeg>/Wdr11<Gt(Ayu21-KBW205)Imeg> PMID:29263200
- Pdlim5: Pdlim5<Gt(XH199)Byg>/Pdlim5<Gt(XH199)Byg> PMID:23593136
- ple: ple/ple PMID:2744761
- Msh2: Msh2<tm1Wed>/Msh2<tm1Wed> PMID:14744764
- Igf1: Igf1<tm2Arge>/Igf1<tm2Arge> PMID:19033454
- Dnm3os: Dnm3os<tm1Tkk>/Dnm3os<tm1Tkk> PMID:18985749
- Clptm1l: Clptm1l<tm1d(EUCOMM)Wtsi>/Clptm1l<tm1d(EUCOMM)Wtsi> PMID:30042348
- Ggnbp2 (gametogenetin binding protein 2): Ggnbp2<tm1Bbs>/Ggnbp2<tm1Bbs> PMID:28592902; Ggnbp2<Gt(IST12476F10)Tigm>/Ggnbp2<Gt(IST12476F10)Tigm> PMID:28823874
- Tal1: Tal1<tm1Por>/Tal1<tm1Por> PMID:18550854
- Gabra2: Gabra2<tm1Dns>/Gabra2<tm1Dns> PMID:18313124
- Nfe2: Nfe2<tm1Sho>/Nfe2<tm1Sho> PMID:7774011
- Prox1: Prox1<tm5(GFP/cre)Gco>/Prox1<+> PMID:20360386
- Rarg: Rarg<tm1Ipc>/Rarg<tm1Ipc> PMID:8388780
- Abl1: Abl1<tm1Mlg>/Abl1<tm1Mlg> PMID:2065352; Abl1<tm1Mlg>/Abl1<tm1Mlg> PMID:8700526
- Gap43: Gap43<tm1Kmr>/Gap43<tm1Kmr> PMID:10430954
- Drg2: Drg2<tm1Jgwp>/Drg2<tm1Jgwp> PMID:31861806
- Nos1: Nos1<tm1Plh>/Nos1<tm1Plh> PMID:12788381; Nos1<tm1Plh>/Nos1<tm1Plh> PMID:16024729
- Rsph9: Rsph9<em1Jwji>/Rsph9<em1Jwji> PMID:32709945
- Clmp: Clmp<tm1Fgr>/Clmp<tm1Fgr> PMID:29361518; Clmp<tm1.1Fgr>/Clmp<tm1.1Fgr> PMID:29361518
- Aebp1: Aebp1<tm1Mdl>/Aebp1<tm1Mdl> PMID:11438679
- Pmp22: Pmp22<Tr-J>/Pmp22<Tr-J> PMID:6681440
- Cnr1: Cnr1<tm1Zim>/Cnr1<tm1Zim> PMID:10318961
- Git1: Git1<tm1.2Rtp>/Git1<tm1.2Rtp> PMID:19383529; Git1<tm1Bcb>/Git1<tm1Bcb> PMID:19273721
- Kdm3b (KDM3B lysine (K)-specific demethylase 3B): Kdm3b<tm1Jxu>/Kdm3b<tm1Jxu> PMID:25892958
- Gba1: Gba1<tm1Rlp>/Gba1<tm1Rlp> PMID:11994410
- Rhobtb3: Rhobtb3<tm1a(KOMP)Wtsi>/Rhobtb3<tm1a(KOMP)Wtsi> PMID:24652767
- Tomm5: Tomm5<Gt(OST44663)Lex>/Tomm5<Gt(OST44663)Lex> PMID:22688586
- Gnptab: Gnptab<nym>/Gnptab<nym> PMID:25107912
- Cacna1a: Cacna1a<smrl>/Cacna1a<smrl>
- Tlx2 (T cell leukemia, homeobox 2): Tlx2<tm1Htno>/Tlx2<tm1Htno> PMID:9259577
- F2r: F2r<tm2Cgh>/F2r<tm2Cgh> PMID:20152175
- pnc: pnc/pnc
- Lfng: Lfng<tm1Rjo>/Lfng<tm1Rjo> PMID:19479951; Lfng<tm1Rjo>/Lfng<tm1Rjo> PMID:19956724
- Far1: Far1<em1(IMPC)Wtsi>/Far1<em1(IMPC)Wtsi> PMID:37039784
- Lztr1 (leucine-zipper-like transcriptional regulator, 1): Lztr1<em2Tumg>/Lztr1<+> PMID:39352760
- Zc4h2: Zc4h2<em1.1Yqd>/Zc4h2<+> PMID:31336385
- Prmt3: Prmt3<tm1a(EUCOMM)Wtsi>/Prmt3<tm1a(EUCOMM)Wtsi> PMID:24652767
- Arv1: Arv1<tm1.2Radr>/Arv1<tm1.2Radr> PMID:26479315; Arv1<tm1.2Geno>/Arv1<tm1.2Geno> PMID:29491146
- Daam1: Daam1<Gt(RRT390)Byg>/Daam1<Gt(RRT390)Byg> PMID:21177343
- Ntan1: Ntan1<tm1Avar>/Ntan1<tm1Avar> PMID:10805755
- Nfatc3: Nfatc3<tm1.1Grc>/Nfatc3<tm1.1Grc> PMID:17579027
- Asap1: Asap1<Gt(RRS873)Byg>/Asap1<Gt(RRS873)Byg> PMID:31246957
- Npr2: Npr2<pwe>/Npr2<pwe> PMID:23065701
- Nlrp3: Nlrp3<tm1Wstr>/Nlrp3<+> PMID:19501001
- Hoxb4: Hoxb4<tm1Bay>/Hoxb4<tm1Bay> PMID:8097432
- epf: epf/epf PMID:544688
- Prss8: Prss8<tm1.1Bug>/Prss8<Gt(IST10122F12)Tigm> PMID:24706745
- Cap2: Cap2<tm1a(EUCOMM)Wtsi>/Cap2<tm1a(EUCOMM)Wtsi> PMID:26616005; Cap2<tm1a(EUCOMM)Wtsi>/Cap2<+> PMID:26616005
- Itsn1: Itsn1<tm1.1Mapr>/Itsn1<tm1.1Mapr> PMID:18676989; Itsn1<tm2.1Mapr>/Itsn1<tm2.1Mapr> PMID:18676989
- Igf2bp1: Igf2bp1<Gt(OST33739)Lex>/Igf2bp1<Gt(OST33739)Lex> PMID:15121863
- Fbxw8: Fbxw8<Gt(RRT057)Byg>/Fbxw8<Gt(RRT057)Byg> PMID:17998335
- Ppm1l: Ppm1l<tm1Tkoba>/Ppm1l<tm1Tkoba> PMID:27680501
- Gmnc: Gmnc<tm1.1Strc>/Gmnc<tm1.1Strc> PMID:26933123
- Cacna2d2: Cacna2d2<du>/Cacna2d2<du>
- Ryr2: Ryr2<tm2Amks>/Ryr2<tm2Amks> PMID:18483626
- Pgam5: Pgam5<tm1d(EUCOMM)Wtsi>/Pgam5<tm1d(EUCOMM)Wtsi> PMID:26582950
- Dab1: Dab1<scm>/Dab1<scm> PMID:8875886
- Kcnj8: Kcnj8<em1Nich>/Kcnj8<+> PMID:30089727
- Zfp36l3: Zfp36l3<tm1Pjb>/Zfp36l3<tm1Pjb> PMID:26952984; Zfp36l3<tm1Pjb>/Zfp36l3<+> PMID:26952984; Zfp36l3<tm1Pjb>/Y PMID:26952984
- Ccn3 (cellular communication network factor 3): Ccn3<tm1Cabo>/Ccn3<+> PMID:18289368; Ccn3<tm1Cabo>/Ccn3<tm1Cabo> PMID:18289368
- Vegfa: Vegfa<tm2Pec>/Vegfa<tm2Pec> PMID:11381259
- Tal: Tal/Tal<+>; Tal/Tal
- Gldc (glycine decarboxylase): Gldc<Gt(EUCG0001d02)Hmgu>/Gldc<Gt(EUCG0001d02)Hmgu> PMID:25736695
- Creb3: Creb3<Gt1Mbac>/Creb3<Gt1Mbac> PMID:35637262
- Mta2: Mta2<tm1.1Yzha>/Mta2<tm1.1Yzha> PMID:18353770
- Sirt1: Sirt1<tm1.1Cxd>/Sirt1<tm1.1Cxd> PMID:18835033
- Lncpint: Lncpint<tm1Vlcg>/Lncpint<tm1Vlcg> PMID:25909911
- st: st/st PMID:16577598
- Zcchc8: Zcchc8<em1Sgao>/Zcchc8<em1Sgao> PMID:31747613
- Tsix: Tsix<tm3Jtl>/Tsix<+> PMID:17199041; Tsix<tm3Jtl>/Y PMID:17199041
- Ackr3: Ackr3<tm1Jgo>/Ackr3<tm1Jgo> PMID:18442043
- Scn4a (sodium channel, voltage-gated, type IV, alpha): Scn4a<tm1.1Ljh>/Scn4a<tm1.1Ljh> PMID:18317596; Scn4a<tm1Ljh>/Scn4a<tm1Ljh> PMID:18317596
- Smarca4: Smarca4<tm1Mag>/Smarca4<+> PMID:11163203
- Meox2 (mesenchyme homeobox 2): Meox2<tm1Vpa>/Meox2<tm1Vpa> PMID:10403250
- Atm: Atm<tm2.1Mfgc>/Atm<tm2.1Mfgc> PMID:34723800
- Gt(ROSA)26Sor (gene trap ROSA 26, Philippe Soriano): Gt(ROSA)26Sor<tm3.1(CAG-SORL1)Tew>/Gt(ROSA)26Sor<tm3.1(CAG-SORL1)Tew> PMID:24523320; Gt(ROSA)26Sor<tm1(H1/tetO-RNAi:Fxn)Dhg>/Gt(ROSA)26Sor<+> PMID:29257745
- Tmco1: Tmco1<em1Smoc>/Tmco1<em1Smoc> PMID:27212239
- Lmna: Lmna<tm5Lgf>/Lmna<tm5Lgf> PMID:20421363
- Uox: Uox<em1Cli>/Uox<em1Cli> PMID:28729031
- It: It/It<+>
- Lhx3: Lhx3<tm1.1Sjr>/Lhx3<tm1.1Sjr> PMID:21149718
- Gata1 (GATA binding protein 1): Gata1<tm1Mym>/Gata1<+> PMID:9657742; Gata1<tm5(GATA3)Sho>/Gata1<+> PMID:9576834; Gata1<tm2Sho>/Y PMID:9233806
- Selenop: Selenop<tm2Rfb>/Selenop<tm2Rfb> PMID:17311913
- Agpat2: Agpat2<tm1Garg>/Agpat2<tm1Garg> PMID:19187773
- Elavl2: Elavl2<tm1.2Ysa>/Elavl2<tm1.2Ysa> PMID:31657143
- Drc1: Drc1<em1Mngx>/Drc1<em1Mngx> PMID:34169321; Drc1<em2Mngx>/Drc1<em2Mngx> PMID:34169321; Drc1<em3Mngx>/Drc1<em3Mngx> PMID:34169321
- Herc1: Herc1<tbl>/Herc1<tbl> PMID:20041218
- Ptk2 (PTK2 protein tyrosine kinase 2): Ptk2<tm1Heen>/Ptk2<tm1Heen> PMID:19776009
- Clic4: Clic4<tm1Jce>/Clic4<tm1Jce> PMID:19197003
- dm: dm/dm
- Klf3 (Kruppel-like transcription factor 3 (basic)): Klf3<tm1Merc>/Klf3<tm1Merc> PMID:18391014
- Hes7: Hes7<tm1.1Dihz>/Hes7<tm1.1Dihz> PMID:19956724
- Clta: Clta<tm1.2Fmb>/Clta<tm1.2Fmb> PMID:32907943
- Bmp2: Bmp2<tm1Brd>/Bmp2<tm1Mis> PMID:18769073
- tk: tk/tk
- Colq: Colq<tm1Jrs>/Colq<tm1Jrs> PMID:10087275; Colq<tm2Jrs>/Colq<tm2Jrs> PMID:10087275
- Ehmt1: Ehmt1<tm1Bzhu>/Ehmt1<tm1Bzhu> PMID:25637356
- Coil: Coil<tm1Agm>/Coil<tm1Agm> PMID:11470819
- Fut8: Fut8<tm1Nta>/Fut8<tm1Nta> PMID:19179362
- Lgr4: Lgr4<Gt(LST020)Byg>/Lgr4<Gt(LST020)Byg> PMID:18424556
- Pex1: Pex1<tm1.1Hrw>/Pex1<tm1.1Hrw> PMID:31207289
- Igf2r: Igf2r<tm2Arge>/Igf2r<+> PMID:8806828; Igf2r<tm1Arge>/Igf2r<+> PMID:8806828; Igf2r<tm2Arge>/Igf2r<tm2Arge> PMID:8806828; 2 more
- Szt2: Szt2<Gt(XH662)Byg>/Szt2<Gt(XH662)Byg> PMID:19624305
- Bld: Bld/Bld<+> PMID:670679
- Inpp5a: Inpp5a<Gt(OST50073)Lex>/Inpp5a<Gt(OST50073)Lex> PMID:26051944
- Gnas: Gnas<tm1Lsw>/Gnas<+> PMID:9671744
- Mmut: Mmut<tm1Cpv>/Mmut<tm1Cpv> PMID:19088183
- Syne1: Syne1<tm1.1Mcn>/Syne1<tm1.1Mcn> PMID:19008300
- Slc4a1: Slc4a1<tm1Phsl>/Slc4a1<tm1Phsl> PMID:19567882
- Grid2: Grid2<ho-cpr>/Grid2<ho-cpr>
- Esrrg: Esrrg<tm1Sjda>/Esrrg<tm1Sjda> PMID:23540940
- hy1: hy1/hy1
- Sema3a: Sema3a<tm1Mcf>/Sema3a<tm1Mcf> PMID:8849723
- Zfp42: Zfp42<tm1Hini>/Zfp42<tm1Hini> PMID:18433507; Zfp42<tm1Hini>/Zfp42<+> PMID:18433507
- Plaa: Plaa<em1Pmi>/Plaa<em1Pmi> PMID:28413018
- Nos2: Nos2<tm1Mrl>/Nos2<tm1Mrl> PMID:16024729
- Wwox: Wwox<Gt(XG218)Byg>/Wwox<Gt(XG218)Byg> PMID:17823927
- Col7a1: Col7a1<tm1Lbt>/Col7a1<tm1Lbt> PMID:18382769
- Clcn7 (chloride channel, voltage-sensitive 7): Clcn7<tm1.1Aros>/Clcn7<tm1.1Aros> PMID:30865697
- Slitrk1 (SLIT and NTRK-like family, member 1): Slitrk1<tm1Jaru>/Slitrk1<tm1Jaru> PMID:18794888
- Rbm47: Rbm47<Gt(D027B04)Wrst>/Rbm47<Gt(D027B04)Wrst> PMID:24916387
- Chd2: Chd2<Gt(RRBO46)Byg>/Chd2<+> PMID:16810678
- Fgfr3: Fgfr3<tm1.1(FGFR3*)Ytc>/Fgfr3<tm1.1(FGFR3*)Ytc> PMID:28230213
- Creb1: Creb1<tm1Gsc>/Creb1<tm1Gsc> PMID:8202542
- Percc1: Percc1<tm1.1Lap>/Percc1<tm1.1Lap> PMID:31217582
- Rtl1: Rtl1<tm1Fuis>/Rtl1<+> PMID:18176565
- Gapdh (glyceraldehyde-3-phosphate dehydrogenase): Gapdh<m3Neu>/Gapdh<m3Neu> PMID:17874335
- Magoh: Magoh<Mos2>/Magoh<+> PMID:20364144; Magoh<Gt(AG0150)Wtsi>/Magoh<+> PMID:20364144; Magoh<Gt(AT0027)Wtsi>/Magoh<+> PMID:20364144
- Plagl1: Plagl1<Gt(OST181461)Lex>/Plagl1<+> PMID:20167925; Plagl1<Gt(OST181461)Lex>/Plagl1<Gt(OST181461)Lex> PMID:20167925
- Myh10: Myh10<tm6(Myh9/GFP)Rsad>/Myh10<tm6(Myh9/GFP)Rsad> PMID:17519229
- Gata2: Gata2<tm2(Gata2)Jeng>/Gata2<tm2(Gata2)Jeng> PMID:18233958
- fl: fl/fl
- ur: ur/ur
- Idua: Idua<tm1Clk>/Idua<tm1Clk> PMID:18022143
- Trp53: Trp53<tm1Tyj>/Trp53<+> PMID:16546942
- vc: vc/vc
- Slco3a1: Slco3a1<em1Smoc>/Slco3a1<em1Smoc> PMID:30063921
- Ntf3: Ntf3<tm1Tojo>/Ntf3<tm1Tojo> PMID:7712171
- Ptger4: Ptger4<tm1Sna>/Ptger4<tm1Sna> PMID:9600059
- Cntnap1: Cntnap1<shm>/Cntnap1<shm> PMID:5563943
- Rai1: Rai1<tm1Jrl>/Rai1<tm1Jrl> PMID:15746153
- Ppargc1b: Ppargc1b<tm1.1Dpk>/Ppargc1b<tm1.1Dpk> PMID:18628400
- Ranbp9: Ranbp9<tm1.1Wyan>/Ranbp9<tm1.1Wyan> PMID:25474150
- Cyp11a1: Cyp11a1<tm2Bcc>/Cyp11a1<tm2Bcc> PMID:18174359
- Foxb1: Foxb1<tm1Blh>/Foxb1<tm1Blh> PMID:9118797
- Kit: Kit<W-b>/Kit<W-b>
- Tba: Tba/Tba<+>
- Krt14 (keratin 14): Krt14<tm1Efu>/Krt14<tm1Efu> PMID:7539810
- Myl1: Myl1<tm1Nros>/Myl1<tm1Nros> PMID:11884037
- Brca2: Brca2<tm1Kamc>/Brca2<tm1Kamc> PMID:11861370
- Meg3: Meg3<tm1Kono>/Meg3<+> PMID:19264764
- Pt: Pt/Pt
- Ptgs2: Ptgs2<tm1Unc>/Ptgs2<tm1Unc> PMID:11158594
- Ds: Ds/Ds<+> PMID:13587873; Ds/Ds
- Trim21: Trim21<tm1Mwah>/Trim21<tm1Mwah> PMID:19635858
- wd: wd/wd
- Tks: Tks/Tks<+>
- exf: exf/exf PMID:131843
- pdw: pdw/pdw
- Frl: Frl<b>/Frl<b> PMID:6863894
- Orai1: Orai1<tm1Rao>/Orai1<tm1Rao> PMID:18591248
- Sp6: Sp6<tm1Yoya>/Sp6<tm1Yoya> PMID:18156176
- Traf6: Traf6<tm1Mak>/Traf6<tm1Mak> PMID:10215628
- Reln: Reln<rl-Alb>/Reln<rl-Alb> PMID:1557392
- sb: sb/sb
- Cpeb4: Cpeb4<tm1a(EUCOMM)Wtsi>/Cpeb4<tm1a(EUCOMM)Wtsi> PMID:27381259
- B3gnt5 (UDP-GlcNAc:betaGal beta-1,3-N-acetylglucosaminyltransferase 5): B3gnt5<tm1Big>/B3gnt5<tm1Big> PMID:21087515; B3gnt5<tm2.1Big>/B3gnt5<tm2.1Big> PMID:21087515
- Avil: Avil<tm1(ALPP)Fawa>/Avil<tm1(ALPP)Fawa> PMID:18160648
- Masp1: Masp1<tm1Tefu>/Masp1<tm1Tefu> PMID:18424734
- Pclo: Pclo<tm3.2Sud>/Pclo<tm3.2Sud> PMID:20332206
- Grn: Grn<tm2.1Far>/Grn<tm2.1Far> PMID:29511098
- Hoxc13: Hoxc13<N>/Hoxc13<N>
- Stxbp5: Stxbp5<tm1Ytk>/Stxbp5<tm1Ytk> PMID:18936251

Phenotype: decreased survivor rate
a smaller percentage of organisms than expected survive to adulthood and have a lifespan similar to controls
Identifier: MP:0008770
Synonyms: decreased survival rate; low survival rate; low survivor rate; reduced survival rate; reduced survivor rate
Parent terms: is a lethality, incomplete penetrance
